TG(14:0/22:2(13Z,16Z)/20:5(5Z,8Z,11Z,14Z,17Z))
Homo sapiens, Harmonizome dataset HMDB Metabolites of Enzymes

Link: http://www.hmdb.ca/metabolites/HMDB42687
Set type: metabolite
Association: protein-metabolite associations by manual literature curation
Measurement: association by literature curation

Genes (34):
- APOB (apolipoprotein B)
- MTTP (microsomal triglyceride transfer protein)
- CPT1A (carnitine palmitoyltransferase 1A)
- MGLL (monoglyceride lipase)
- APOE (apolipoprotein E)
- PNLIP (pancreatic lipase)
- APOA5 (apolipoprotein A5)
- LIPA (lipase A, lysosomal acid type)
- PNLIPRP1 (pancreatic lipase related protein 1)
- APOA4 (apolipoprotein A4)
- APOC3 (apolipoprotein C3)
- DGAT2 (diacylglycerol O-acyltransferase 2)
- MOGAT2 (monoacylglycerol O-acyltransferase 2)
- CD36 (CD36 molecule (CD36 blood group))
- MOGAT3 (monoacylglycerol O-acyltransferase 3)
- PLB1 (phospholipase B1)
- P4HB (prolyl 4-hydroxylase subunit beta)
- CETP (cholesteryl ester transfer protein)
- SLC27A1 (solute carrier family 27 member 1)
- LIPG (lipase G, endothelial type)
- CEL (carboxyl ester lipase)
- MOGAT1 (monoacylglycerol O-acyltransferase 1)
- LIPE (lipase E, hormone sensitive type)
- LIPC (lipase C, hepatic type)
- CPT1B (carnitine palmitoyltransferase 1B)
- LIPF (lipase F, gastric type)
- LPL (lipoprotein lipase)
- DGAT1 (diacylglycerol O-acyltransferase 1)
- APOA1 (apolipoprotein A1)
- PNPLA3 (patatin like domain 3, 1-acylglycerol-3-phosphate O-acyltransferase)
- PNPLA4 (patatin like domain 4, phospholipase and triacylglycerol lipase)
- CPT2 (carnitine palmitoyltransferase 2)
- CES1 (carboxylesterase 1)
- PNLIPRP2 (pancreatic lipase related protein 2 (gene/pseudogene))
